Organism: Homo sapiens
Source: Harmonizome dataset Pathway Commons Protein-Protein Interactions
Set type: interacting protein
Association: protein-protein associations from low-throughput or high-throughput protein-protein interaction data
Measurement: association by data aggregation

Genes (34):
- ALK (ALK receptor tyrosine kinase)
- ANGPT1 (angiopoietin 1)
- CBL (Cbl proto-oncogene)
- CDH2 (cadherin 2)
- CDH5 (cadherin 5)
- CNTN1 (contactin 1)
- CNTNAP1 (contactin associated protein 1)
- CSK (C-terminal Src kinase)
- CTNNB1 (catenin beta 1)
- EGFR (epidermal growth factor receptor)
- EPOR (erythropoietin receptor)
- ERBB2 (erb-b2 receptor tyrosine kinase 2)
- F11R (F11 receptor)
- FLT1 (fms related receptor tyrosine kinase 1)
- GAB1 (GRB2 associated binding protein 1)
- GHR (growth hormone receptor)
- GRIN2B (glutamate ionotropic receptor NMDA type subunit 2B)
- INSR (insulin receptor)
- LCK (LCK proto-oncogene, Src family tyrosine kinase)
- MAGI3 (membrane associated guanylate kinase, WW and PDZ domain containing 3)
- MAPK1 (mitogen-activated protein kinase 1)
- MAPK3 (mitogen-activated protein kinase 3)
- MET (MET proto-oncogene, receptor tyrosine kinase)
- NRCAM (neuronal cell adhesion molecule)
- NSF (N-ethylmaleimide sensitive factor, vesicle fusing ATPase)
- NTRK1 (neurotrophic receptor tyrosine kinase 1)
- PDGFRB (platelet derived growth factor receptor beta)
- PDPK1 (3-phosphoinositide dependent protein kinase 1)
- PXN (paxillin)
- SUMO1 (small ubiquitin like modifier 1)
- TEC (tec protein tyrosine kinase)
- TEK (TEK receptor tyrosine kinase)
- TNC (tenascin C)
- WAS (WASP actin nucleation promoting factor)

Set: PTPRB
protein tyrosine phosphatase, receptor type, B. The protein encoded by this gene is a member of the protein tyrosine phosphatase (PTP) family. PTPs are known to be signaling molecules that regulate a variety of cellular processes including cell growth, differentiation, mitotic cycle, and oncogenic transformation. This PTP contains an extracellular domain, a single transmembrane segment and one intracytoplasmic catalytic domain, thus belongs to receptor type PTP. The extracellular region of this PTP is composed of multiple fibronectin type_III repeats, which was shown to interact with neuronal receptor and cell adhesion molecules, such as contactin and tenascin C. This protein was also found to interact with sodium channels, and thus may regulate sodium channels by altering tyrosine phosphorylation status. The functions of the interaction partners of this protein implicate the roles of this PTP in cell adhesion, neurite growth, and neuronal differentiation. Alternate transcript variants encoding different isoforms have been found for this gene. [provided by RefSeq, May 2011] (NCBI Entrez Gene Database, 5787)
Link: http://www.ncbi.nlm.nih.gov/gene/5787
